Organism: Homo sapiens
Source: DisGeNET, all sources
Class: Disease or Syndrome

Score 0.3 or more (13):
PRNP ALDH1A1 HLA-DQB1 KLRC2 TUBB2A H4C4 ATF6 SRD5A3 CPED1 MSL3B KRT73 SNORA16B SNORD3A

Score below 0.1, mostly text-mined (9):
APOE C4BPA CSNK2A2 GPI MAPT PSEN1 PRDX2 ABCB6 CARD14

Disease: Creutzfeldt-Jakob Disease, Familial
UMLS: C0751254
